# mir766

Organism: Homo sapiens
Source: Harmonizome dataset GeneRIF Biological Term Annotations
Set type: biological term
Association: gene-biological term associations from literature-supported statements describing functions of genes
Measurement: association by literature curation

microRNA 766. microRNAs (miRNAs) are short (20-24 nt) non-coding RNAs that are involved in post-transcriptional regulation of gene expression in multicellular organisms by affecting both the stability and translation of mRNAs. miRNAs are transcribed by RNA polymerase II as part of capped and polyadenylated primary transcripts (pri-miRNAs) that can be either protein-coding or non-coding. The primary transcript is cleaved by the Drosha ribonuclease III enzyme to produce an approximately 70-nt stem-loop precursor miRNA (pre-miRNA), which is further cleaved by the cytoplasmic Dicer ribonuclease to generate the mature miRNA and antisense miRNA star (miRNA*) products. The mature miRNA is incorporated into a RNA-induced silencing complex (RISC), which recognizes target mRNAs through imperfect base pairing with the miRNA and most commonly results in translational inhibition or destabilization of the target mRNA. The RefSeq represents the predicted microRNA stem-loop. [provided by RefSeq, Sep 2009] (NCBI Entrez Gene Database, 768218)

Genes (2):
SIRT6 MIR766
